cephalic musculature
Danio rerio, Alliance of Genome Resources curated wild-type expression

Musculature system of the pharyngeal and head regions.

Identifier: ZFA:0000328
Parent terms: is a musculature system
Child terms with annotated genes: extraocular musculature (44); pharyngeal musculature (74); head muscle (89)
Aspect: zebrafish anatomy

Genes expressed here (90):
- actc1b (actin alpha cardiac muscle 1b): (Larval:Protruding-mouth, RNA in situ) PMID:17007832; (Hatching:Long-pec, RNA in situ); 2 more
- ak1 (adenylate kinase 1): (Hatching:Long-pec, RNA in situ); (Pharyngula:High-pec, RNA in situ)
- alcama (activated leukocyte cell adhesion molecule a): (Pharyngula:Prim-15, RNA in situ); (Pharyngula:Prim-25, RNA in situ)
- aldh7a1 (aldehyde dehydrogenase 7 family, member A1): (Pharyngula:High-pec, RNA in situ); (Hatching:Long-pec, RNA in situ)
- ampd1 (adenosine monophosphate deaminase 1 (isoform M)): (Larval:Day 5, RNA in situ)
- angptl7 (angiopoietin like 7): (Hatching:Long-pec, RNA in situ); (Pharyngula:High-pec, RNA in situ)
- anxa6 (annexin A6): (Pharyngula:High-pec, RNA in situ); (Hatching:Long-pec, RNA in situ)
- atp2a2a (ATPase sarcoplasmic/endoplasmic reticulum Ca2+ transporting 2a): (Larval:Day 5, RNA in situ); (Larval:Protruding-mouth, RNA in situ) PMID:16314582
- casq2 (calsequestrin 2): (Hatching:Long-pec, RNA in situ); (Pharyngula:High-pec, RNA in situ)
- cav3 (caveolin 3): (Larval:Protruding-mouth, RNA in situ) PMID:15888488; (Hatching:Long-pec, RNA in situ); 1 more
- cavin4a (caveolae associated protein 4a): (Pharyngula:High-pec, RNA in situ); (Hatching:Long-pec, RNA in situ)
- col12a1a (collagen, type XII, alpha 1a): (Larval:Protruding-mouth, immunohistochemistry) PMID:18983916
- dmd (dystrophin): (Larval:Protruding-mouth, RNA in situ) PMID:18042440
- fgfr4 (fibroblast growth factor receptor 4): (Larval:Protruding-mouth, RNA in situ) PMID:23850987
- fhl1a (four and a half LIM domains 1a): (Hatching:Long-pec, RNA in situ); (Larval:Day 5, RNA in situ); 1 more
- flot1b (flotillin 1b): (Larval:Protruding-mouth, RNA in situ) PMID:15690489; (Hatching:Long-pec, RNA in situ) PMID:15690489; 3 more
- flot2a (flotillin 2a): (Larval:Day 5, RNA in situ) PMID:15690489; (Larval:Day 4, RNA in situ) PMID:15690489; 2 more
- frem3 (Fras1 related extracellular matrix 3): (Hatching:Long-pec, RNA in situ) PMID:18816440
- fxr2 (FMR1 autosomal homolog 2): (Hatching:Long-pec, RNA in situ); (Pharyngula:High-pec, RNA in situ)
- hhatla (hedgehog acyltransferase like, a): (Pharyngula:High-pec, RNA in situ); (Hatching:Long-pec, RNA in situ); 1 more
- hsp90aa1.2 (heat shock protein 90 alpha family class A member 1, tandem duplicate 2): (Hatching:Long-pec, RNA in situ); (Pharyngula:High-pec, RNA in situ)
- hspb1 (heat shock protein family B (small) member 1): (Pharyngula:Prim-5, RNA in situ) PMID:18161059; (Hatching:Long-pec, RNA in situ) PMID:18161059; 3 more
- hspb8 (heat shock protein family B (small) member 8): (Pharyngula:High-pec, RNA in situ) PMID:18161059; (Pharyngula:Prim-5, RNA in situ) PMID:18161059; 3 more
- im:6801444 (im:6801444): (Pharyngula:High-pec, RNA in situ); (Hatching:Long-pec, RNA in situ)
- im:6896270 (im:6896270): (Hatching:Long-pec, RNA in situ); (Pharyngula:High-pec, RNA in situ)
- im:6908257 (im:6908257): (Hatching:Long-pec, RNA in situ); (Pharyngula:High-pec, RNA in situ)
- im:7151827 (im:7151827): (Hatching:Long-pec, RNA in situ); (Pharyngula:High-pec, RNA in situ)
- im:7154736 (im:7154736): (Hatching:Long-pec, RNA in situ); (Pharyngula:High-pec, RNA in situ)
- jam2b (junctional adhesion molecule 2b): (Larval:Day 4, RNA in situ) PMID:26370768
- ldb3a (LIM domain binding 3a): (Hatching:Long-pec, RNA in situ) PMID:16982050; (Larval:Day 4, RNA in situ) PMID:17937393; 1 more
- limk1a (LIM domain kinase 1a): (Larval:Day 4, RNA in situ) PMID:17300993
- limk2 (LIM domain kinase 2): (Larval:Day 4, RNA in situ) PMID:17300993
- lpin1a (lipin 1a): (Larval:Protruding-mouth, RNA in situ) PMID:33456573
- lrpprc (leucine-rich pentatricopeptide repeat containing): (Pharyngula:High-pec, RNA in situ); (Hatching:Long-pec, RNA in situ)
- mb (myoglobin): (Larval:Day 4, RNA in situ) PMID:19378255
- me2 (malic enzyme 2, NAD(+)-dependent, mitochondrial): (Hatching:Long-pec, RNA in situ); (Pharyngula:High-pec, RNA in situ)
- mir1-1 (microRNA 1-1): (Larval:Day 5, RNA in situ) PMID:15919954
- mir133a-1 (microRNA 133a-1): (Larval:Day 5, RNA in situ) PMID:15919954
- mt-atp8 (ATP synthase 8, mitochondrial): (Hatching:Long-pec, RNA in situ); (Pharyngula:High-pec, RNA in situ)
- musk (muscle, skeletal, receptor tyrosine kinase): (Pharyngula:High-pec, RNA in situ); (Hatching:Long-pec, RNA in situ)
- mybpc3 (myosin binding protein C3): (Larval:Day 5, RNA in situ)
- myf6 (myogenic factor 6): (Larval:Protruding-mouth, RNA in situ) PMID:17007832
- myhz1.1 (myosin, heavy polypeptide 1.1, skeletal muscle): (Larval:Protruding-mouth, RNA in situ) PMID:19141670
- myhz2 (myosin, heavy polypeptide 2, fast muscle specific): (Larval:Protruding-mouth, RNA in situ) PMID:18078791
- myl1 (myosin, light chain 1, alkali; skeletal, fast): (Pharyngula:High-pec, RNA in situ); (Hatching:Long-pec, RNA in situ); 1 more
- myl13 (myosin, light chain 13): (Hatching:Long-pec, RNA in situ); (Larval:Day 5, RNA in situ); 1 more
- myl4 (myosin, light chain 4, alkali; atrial, embryonic): (Pharyngula:High-pec, RNA in situ); (Hatching:Long-pec, RNA in situ)
- myod1 (myogenic differentiation 1): (Larval:Protruding-mouth, RNA in situ) PMID:17007832; (Hatching:Long-pec, RNA in situ) PMID:17007832; 5 more
- myog (myogenin): (Hatching:Long-pec, RNA in situ) PMID:17007832; (Hatching:Long-pec, RNA in situ) PMID:19141670; 2 more
- myom1a (myomesin 1a (skelemin)): (Pharyngula:High-pec, RNA in situ); (Hatching:Long-pec, RNA in situ)
- neb (nebulin): (Pharyngula:High-pec, RNA in situ); (Larval:Day 5, RNA in situ); 1 more
- pals2a (protein associated with LIN7 2, MAGUK p55 family member a): (Pharyngula:High-pec, RNA in situ); (Hatching:Long-pec, RNA in situ)
- pdlim5a (PDZ and LIM domain 5a): (Larval:Day 4, RNA in situ) PMID:17937393
- pdlim7 (PDZ and LIM domain 7): (Larval:Day 4, RNA in situ) PMID:17937393
- pgam2 (phosphoglycerate mutase 2 (muscle)): (Pharyngula:High-pec, RNA in situ); (Hatching:Long-pec, RNA in situ)
- ppargc1a (peroxisome proliferator-activated receptor gamma, coactivator 1 alpha): (Pharyngula:High-pec, RNA in situ); (Hatching:Long-pec, RNA in situ)
- pygma (phosphorylase, glycogen, muscle A): (Larval:Day 5, RNA in situ)
- rabac1 (Rab acceptor 1 (prenylated)): (Pharyngula:High-pec, RNA in situ); (Hatching:Long-pec, RNA in situ)
- rgs3b (regulator of G protein signaling 3b): (Pharyngula:High-pec, RNA in situ); (Hatching:Long-pec, RNA in situ)
- rtn3 (reticulon 3): (Pharyngula:High-pec, RNA in situ); (Hatching:Long-pec, RNA in situ)
- scn4aa (sodium channel, voltage-gated, type IV, alpha, a): (Larval:Protruding-mouth, RNA in situ) PMID:16615064
- sgcd (sarcoglycan, delta (dystrophin-associated glycoprotein)): (Hatching:Long-pec, RNA in situ) PMID:16650823; (Larval:Protruding-mouth, RNA in situ) PMID:16650823; 1 more
- sgcg (sarcoglycan, gamma): (Pharyngula:High-pec, RNA in situ); (Hatching:Long-pec, RNA in situ)
- slc25a4 (solute carrier family 25 member 4): (Larval:Day 5, RNA in situ)
- smyd1b (SET and MYND domain containing 1b): (Larval:Protruding-mouth, RNA in situ) PMID:17048253
- smyhc1 (slow myosin heavy chain 1): (Larval:Day 4, RNA in situ) PMID:18480160
- smyhc2 (slow myosin heavy chain 2): (Larval:Day 4, RNA in situ) PMID:18480160
- smyhc3 (slow myosin heavy chain 3): (Larval:Day 4, RNA in situ) PMID:18480160; (Larval:Protruding-mouth, RNA in situ) PMID:18480160
- srlb (sarcalumenin b): (Hatching:Long-pec, RNA in situ); (Pharyngula:High-pec, RNA in situ)
- tcea3 (transcription elongation factor A (SII), 3): (Pharyngula:High-pec, RNA in situ); (Hatching:Long-pec, RNA in situ)
- tnnc1b (troponin C type 1b (slow)): (Hatching:Long-pec, RNA in situ); (Larval:Day 5, RNA in situ); 1 more
- tnni2a.2 (troponin I type 2a (skeletal, fast), tandem duplicate 2): (Pharyngula:High-pec, RNA in situ); (Larval:Day 5, RNA in situ); 1 more
- tnni2b.2 (troponin I type 2b (skeletal, fast), tandem duplicate 2): (Pharyngula:High-pec, RNA in situ); (Hatching:Long-pec, RNA in situ)
- tnni4b.2 (troponin I4b, tandem duplicate 2): (Larval:Day 4, RNA in situ) PMID:19602390; (Larval:Protruding-mouth, RNA in situ) PMID:19602390
- tnnt3b (troponin T type 3b (skeletal, fast)): (Pharyngula:High-pec, RNA in situ); (Hatching:Long-pec, RNA in situ)
- tpm1 (tropomyosin 1 (alpha)): (Pharyngula:High-pec, RNA in situ); (Hatching:Long-pec, RNA in situ); 1 more
- tpm2 (tropomyosin 2 (beta)): (Hatching:Long-pec, RNA in situ); (Pharyngula:High-pec, RNA in situ)
- tpm3 (tropomyosin 3): (Hatching:Long-pec, RNA in situ); (Pharyngula:High-pec, RNA in situ); 1 more
- tpm4b (tropomyosin 4b): (Hatching:Long-pec, RNA in situ); (Pharyngula:High-pec, RNA in situ)
- tpma (alpha-tropomyosin): (Pharyngula:High-pec, RNA in situ); (Hatching:Long-pec, RNA in situ); 1 more
- trim101 (tripartite motif containing 101): (Hatching:Long-pec, RNA in situ); (Pharyngula:High-pec, RNA in situ)
- trim63a (tripartite motif containing 63a): (Hatching:Long-pec, RNA in situ); (Pharyngula:High-pec, RNA in situ)
- trim63b (tripartite motif containing 63b): (Pharyngula:High-pec, RNA in situ); (Hatching:Long-pec, RNA in situ)
- ttn.1 (titin, tandem duplicate 1): (Larval:Day 5, RNA in situ); (Pharyngula:High-pec, RNA in situ); 1 more
- ubtfl (upstream binding transcription factor, like): (Hatching:Long-pec, RNA in situ); (Pharyngula:High-pec, RNA in situ)
- unc45b (unc-45 myosin chaperone B): (Larval:Protruding-mouth, RNA in situ) PMID:17189627
- xpo4 (exportin 4): (Hatching:Long-pec, RNA in situ); (Pharyngula:High-pec, RNA in situ)
- zgc:113625 (zgc:113625): (Pharyngula:High-pec, RNA in situ); (Hatching:Long-pec, RNA in situ)
- zgc:66156 (zgc:66156): (Larval:Day 5, RNA in situ); (Hatching:Long-pec, RNA in situ); 1 more
- zgc:91999 (zgc:91999): (Hatching:Long-pec, RNA in situ); (Pharyngula:High-pec, RNA in situ)

Further genes annotated to more specific terms (82):
- myh7 (myosin heavy chain 7)
- rbfox1l (RNA binding fox-1 homolog 1, like)
- tnnc2.2 (troponin C2, fast skeletal type, tandem duplicate 2)
- wnt9a (wingless-type MMTV integration site family, member 9A)
- tnni1b (troponin I type 1b (skeletal, slow))
- actn3a (actinin alpha 3a)
- tbx1 (T-box transcription factor 1)
- popdc2 (popeye domain cAMP effector 2)
- jam3b (junctional adhesion molecule 3b)
- myha (myosin, heavy chain a)
- desma (desmin a)
- tnni2a.4 (troponin I type 2a (skeletal, fast), tandem duplicate 4)
- pdlim2 (PDZ and LIM domain 2 (mystique))
- pdlim3b (PDZ and LIM domain 3b)
- meox1 (mesenchyme homeobox 1)
- homer1b (homer scaffold protein 1b)
- meox2a (mesenchyme homeobox 2a)
- meox2b (mesenchyme homeobox 2b)
- artnb (artemin b)
- lmod2b (leiomodin 2 (cardiac) b)
- smyd1a (SET and MYND domain containing 1a)
- smyhc1l (slow myosin heavy chain 1, like)
- srfa (serum response factor a)
- acta1a (actin alpha 1, skeletal muscle a)
- desmb (desmin b)
- hhip (hedgehog interacting protein)
- mef2ca (myocyte enhancer factor 2ca)
- tfeb (transcription factor EB)
- vgll2a (vestigial-like family member 2a)
- msc (musculin (activated B-cell factor-1))
- col22a1 (collagen, type XXII, alpha 1)
- tbx15 (T-box transcription factor 15)
- lbx2 (ladybird homeobox 2)
- actn1 (actinin, alpha 1)
- met (MET proto-oncogene, receptor tyrosine kinase)
- qkia (QKI, KH domain containing, RNA binding a)
- ifi44a7 (interferon induced protein 44a7)
- mylpfa (myosin light chain, phosphorylatable, fast skeletal muscle a)
- smpx (small muscle protein X-linked)
- tmod4 (tropomodulin 4 (muscle))
- igf3 (insulin-like growth factor 3)
- thbs4b (thrombospondin 4b)
- myhc4 (myosin heavy chain 4)
- rbm24a (RNA binding motif protein 24a)
- lepr (leptin receptor)
- lbx1a (ladybird homeobox 1a)
- myo18b (myosin XVIIIB)
- myl2a (myosin, light chain 2a, regulatory, cardiac, slow)
- myl2b (myosin, light chain 2b, regulatory, cardiac, slow)
- apobec2a (apolipoprotein B mRNA editing enzyme catalytic subunit 2a)
- tcf21 (transcription factor 21)
- psmb1 (proteasome 20S subunit beta 1)
- actn3b (actinin alpha 3b)
- scxb (scleraxis bHLH transcription factor b)
- ttn.2 (titin, tandem duplicate 2)
- mef2d (myocyte enhancer factor 2d)
- mir133b (microRNA 133b)
- tnnt3a (troponin T type 3a (skeletal, fast))
- pdlim3a (PDZ and LIM domain 3a)
- en2b (engrailed homeobox 2b)
- tnmd (tenomodulin)
- bmper (BMP binding endothelial regulator)
- ret (ret proto-oncogene receptor tyrosine kinase)
- myf5 (myogenic factor 5)
- myhz1.2 (myosin, heavy polypeptide 1.2, skeletal muscle)
- rbm24b (RNA binding motif protein 24b)
- mdga2a (MAM domain containing glycosylphosphatidylinositol anchor 2a)
- actn2b (actinin, alpha 2b)
- npl (N-acetylneuraminate pyruvate lyase (dihydrodipicolinate synthase))
- en2a (engrailed homeobox 2a)
- tnnt2c (troponin T2c, cardiac)
- vgll2b (vestigial-like family member 2b)
- six1b (SIX homeobox 1b)
- jam2a (junctional adhesion molecule 2a)
- gfra3 (GDNF family receptor alpha 3)
- pcdh10b (protocadherin 10b)
- gpatch3 (G-patch domain containing 3)
- cdkn1ca (cyclin dependent kinase inhibitor 1Ca)
- ptp4a3a (protein tyrosine phosphatase 4A3a)
- col1a1a (collagen, type I, alpha 1a)
- sema3aa (sema domain, immunoglobulin domain (Ig), short basic domain, secreted, (semaphorin) 3Aa)
- scxa (scleraxis bHLH transcription factor a)
